Relations of Homo sapiens RLN2 in curated interaction databases, through Pathway Commons

RLN2 interacts with ACTN3 (BioGRID) [PMID 33961781]; AIP (BioGRID) [PMID 33961781]; COL12A1 (BioGRID) [PMID 33961781]; COL14A1 (BioGRID) [PMID 33961781]; E2F1 (BIND) [PMID 12808131]; MAX (BIND) [PMID 12808131]; MCTS1 (BioGRID) [PMID 33961781]; MIPEP (BioGRID) [PMID 33961781]; PCYOX1L (BioGRID) [PMID 33961781]; POTEE (BioGRID) [PMID 33961781]; RLN1 (BioGRID) [PMID 33961781]; RXFP1 (HPRD) [PMID 12506116]; RXFP2 (HPRD) [PMID 12506116]; TENM3 (BioGRID) [PMID 33961781]; TUBA3C (BioGRID) [PMID 33961781].